Structure: tunica interna swim bladder
Species: Danio rerio
Database: Alliance of Genome Resources curated wild-type expression
Description: Multi-tissue structure that is the internal layer of the swim bladder and is comprised of thin endoderm and a smooth muscle layer called the muscularis mucosa with longitudinal and circular fibres with some collagen.
Identifier: ZFA:0001701
Parent terms: is a anatomical entity; is a multi-tissue structure; part of swim bladder
Aspect: zebrafish anatomy

Genes expressed here (1):
- acta2 (actin alpha 2, smooth muscle): (Larval:Protruding-mouth, RNA in situ) PMID:22008465
